microRNA: mmu-let-7d-5p (part 3 of 3)
Species: Mus musculus
Database: DIANA-TarBase v9

Targets supported by HITS-CLIP, continued:
Plekhh2, Ncf2, Ca2, Slc39a1, Zwilch, Phtf2, Uhrf2, Sfxn5, Ms4a6c, Parvb, Riok2, Ttc39b, Amigo1, Galm, Slc25a23, Smug1, Pals2, Smad6, Nckap1l, Ifnar2, Lpin1, Oga, M6pr, Prep, Gm49368,
Pex3, Mtx3, Cyfip2, Adra1b, Cd300lb, Fmo5, Orc6, Idh1, Sqstm1, Me1, Srgap2, Obscn, Spata6, Pcnx4, Phf3, Lrrc2, Eeig2, Scaf1, Mcmbp, Acacb, Atp13a1, Skp2, Gm38431, Slc45a4, Dnajc11,
Tgif1, Mink1, Rab7, Vwa5a, Plaur, Mybpc3, Mprip, Eif3a, Zfp871, Smg8, Acad11, Pcbp1, Arl6ip5, Ctcf, Sgca, Zfyve1, Rimoc1, Oas3, Wipf1, Zmym4, Naaa, Klhdc3, Ktn1, Tbrg1, Atp13a3,
Raph1, Nop16, BC004004, Ubash3b, Pot1a, Spaca6, Ajuba, Osbpl3, Ticam1, Suclg1, Pnpo, Ube2t, Pbxip1, Alas1, Tspyl1, Usp47, Znhit1, Kcnk3, Arhgap30, Anp32a, Atp5pb, Gbf1, Or5v1b, Trim71, Kidins220,
Akap7, Nktr, Tbl2, Mcam, Plk4, Polrmt, Fgg, Sf3b2, Galk2, Rc3h2, Ncapg, Zhx3, Gnas, Ube2e3, Avl9, Numb, Snap29, Map9, Myot, Ski, C8b, Dcaf10, Rufy3, Slc27a2, Niban1,
Pggt1b, Nmrk2, Cpn2, Rars1, Btrc, Sh2b3, Agxt2, Slc25a36, Maml3, Xkr8, Cmtm7, Chic2, Bag6, Prps1, Wwtr1, Jmy, Lsm3, Nsmaf, Vps37a, Setd1b, Wwc2, Inf2, Spart, Kbtbd4, Itgav,
Card6, Cd276, Rcan2, Sybu, P2ry14, Pfkp, Atg2a, Uba2, Tor3a, Srebf1, Klhdc2, Ldlr, Mrpl58, Atp1a1, P4ha1, Sh3glb1, Apoa2, Acot12, Il1rn, N4bp2, Zim1, Snap23, Unk, Kyat3, Fam234b,
Dynll2, Zfp940, Mmp8, Arpc5, Net1, Per2, Klf7, Uap1, Mbtps2, Cpsf3, Ipo4, Lgals8, Myl6, Rdh13, Tnfrsf18, Sec63, Nampt, Usp15, Cdc16, Parp8, Ank2, B230307C23Rik, Wac, Chmp7, Ripor1,
Plpp3, Zfp827, Slc39a7, Lrrc14, Atp13a2, Kif13a, Tmem263, Isoc2a, Pttg1, Eef2, Basp1, Slc35a5, Tpk1, Asap1, Nr4a3, Upf3b, Prdx1, Prmt9, Ferry3, Hacd3, Bace2, Pde4a, Traf3, Cdnf, Nob1,
Taf7, Cd300ld, Arsb, Enc1, Cyp2d10, Nrp1, Coq6, Tfr2, Hadha, Ttc36, Arhgef3, Spry4, H1f0, Bmpr1a, Pstk, Rnf2, Slc25a20, Cep15, Rufy2, Ash1l, Nkap, Plekhb2, Nde1, Colq, Hipk3,
Prkcsh, Rexo1, Lrrc58, Cops4, Tmem154, Pcyt1a, Gcc2, Atp11c, Gak, Tubgcp5, Ikbkg, Pex10, Tbc1d22b, Nup205, Rgs5, Pdzd11, Spryd4, Cyth2, Tmcc1, Mtmr1, Dmtf1, Tgfbr2, Psmc4, Gdpd5, Csnk1g2,
Chmp2b, Psmd5, Tbca, Zfr, Gss, Epha1, Kdm5b, Sec24d, Slc19a2, Vps50, Ddx5, Atp6v0a2, N4bp1, Bod1l, Fads3, Zfp560, Btd, Fam204a, Lcor, Sack1d, Mdc1, Nfil3, Ptbp3, Lhx6, Son,
Clec2i, Cox15, Nnmt, Peli1, Eef1g, Gphn, Rbfox2, Ube2j1, Nbn, Larp4b, Golga5, Rab5if, 5031439G07Rik, Stc2, Pde2a, Zfp106, Adam19, Umps, Vhl, Syngr3, Xrn2, Abcg1, Rrbp1, Akr1c6, Heg1,
Nck1, Bpnt2, Zfp952, Bgn, Rassf2, Dtx3l, Sos1, Arl14ep, Anxa11, Tomm70a, Tor1aip1, Nos1ap, Glrx5, Tsc1, Entrep1, Dlc1, Cab39, Il13ra1, Dyrk2, Akap13, Gins2, Zfp87, Trp53rkb, Aldh8a1, Ipo9,
Zdhhc8, Arl2bp, Baiap2l1, Dnpep, Mki67, Zfp318, Birc3, Rab1b, Dennd4a, Armc8, Dnajc10, Ptpn12, Spag7, Zfp397, Slc25a51, Islr, Dcaf5, Cnot7, Sigmar1, Adissp, Tuba1c, R3hcc1l, Rnase4, Acin1, Sde2,
Ndc1, Prpf6, Btbd9, Pla2g12a, Snx12, Skap2, Srpk2, Slc38a1, Hnf1b, Dlgap5, Rtn4ip1, Trmt6, Taf10, Gng10, Gm45837, Cd81, Zkscan8, Pcid2, Pus10, Kank3, Pms2, Alas2, Incenp, Cp, Ints3,
Tardbp, Tmc6, Zfp687, Vps11, Vps26c, Cobl, Greb1l, Dock2, Grk6, Hykk, Pcgf3, Sec11a, Gabarap, Tyw1, Prr13, Gng5c, Ehmt1, Mfn2, Ap4b1, Gas1, Pgpep1, Fbxo25, Ank1, Zbtb11, Pik3ap1,
Klhl38, Zfp729a, Wdr82, Rassf5, Mcm3, E2f6, Ifi47, Ncoa2, Dap3, Rfc3, Crlf3, Wdr89, Runx1, Xpo6, Tmem60, Rapgef5, Abhd14a, Zkscan1, Clec4f, Zfp704, Sft2d3, Tasl2, Acer3, D030056L22Rik, Notch3,
Rad23b, Hars2, Rbm33, Myo5b, Commd10, Eml6, Pura, Ate1, Ralgps1, Coq8a, 2610008E11Rik, Sgo2a, Preb, Klhl5, Polr3e, Col6a2, Tdg, Cd34, Pigg, Zfp444, Slamf9, Limk2, Zmat1, Clk2, Zfp696,
H13, Dhrs7l, Fam98a, Fip1l1, Angptl4, Gimap7, Mis18bp1, Sh2d3c, Pm20d1, Cfl2, Tecr, Kremen2, Txndc11, Rgs11, Zfp799, Map2k2, Cdk5rap1, Acap1, Sec14l4, Mettl16, Proser2, Pkib, Gm45713, Atp5mc3, Mtpap,
Kbtbd8, H3c14, B3galt4, Zxdb, Polm, Myh6, Ect2, Hnrnph2, Msl1, Gng2, F10, Camk1d, Ndst1, Cers4, Serpinf1, Tmod1, Psip1, Zfp280d, Ulk2, Tmsb4x, Zranb1, Nat10, Iyd, Ro60, Dcp1a,
Fkbp4, Fbxo33, Tbc1d32, Snx33, Tpst2, Crtc3, Arap1, Cbfb, Sec22a, Cyp2a5, St13, Dnajc28, Polr2a, Yipf3, Zfp683, Hat1, Rcbtb2, Rraga, Galnt7, Tob1, Cnot1, Gm49339, Npc1, Mfsd6, Ahctf1,
Cavin4, Bfar, Nup210, Slc66a1, Slc6a13, Fam43a, Fsd1l, Nuak1, Enpp5, Akirin2, Polr3b, Nbl1, Klhl12, Mta3, Kat2a, Slc17a3, Scrn2, Ctsl, Hycc1, S1pr1, C2, Pik3ca, Ehd1, Esco2, Prdm10,
Rbm12, Abhd17c, Cep170, Zfp60, Rtn3, Cpsf6, Zscan26, Fam168b, Anapc2, Nolc1, Grik5, Ube2e1, Rdh16f1, Elf2, Bcl2a1b, Gfm1, Mbnl1, Abcg3, Plxnd1, Plpp1, Clcc1, Rft1, Zfpm2, Cd27, Ptafr,
Slc10a3, Kctd9, Egr3, Uimc1, Trmt1l, Etfdh, Tent4b, Jmjd6, Cux1, Csrp2, Setd5, Fli1, Golga4, Elmod2, Usp19, Tex15, Thoc5, Dlgap4, Txnrd1, Fut4, Zfp868, Dgat2, Igf2bp3, Pdcd11, Tarbp1,
Dagla, Gk5, Fis1, Phospho2, Nus1, Itgb7, Clcn5, Upp2, Hspb2, Ppp2r2a, Gtf3c3, Bkgd, Clcf1, Ppp5c, Stap2, Ywhaz, Dcaf15, Taf5l, Zbtb33, Smim7, Gm28035, Cdk4, Zc3h12d, Srsf10, Parp2,
Luc7l3, Ypel5, Pias1, Sphk2, Nt5e, Chchd10, Nfatc1, Cyp7b1, Hdac4, Coq3, Ccdc88c, Echdc2, Rc3h1, Atp5pf, Timd2, Ppp6r3, Ankrd27, Clp1, Adamts1, Serpina6, Crb3, Ccl3, Sorbs1, Il6ra, Lrp11,
Zcchc10, Phyh, Matr3, Cul5, Cog4, Prdx2, Phlpp2, Usp38, Magi2, Diaph1, Hs3st3b1, Nr6a1, Lipe, Dhcr7, Cd99l2, Fundc1, Ctdspl, Rgs4, Zmym6, Trappc8, Npm1, Emb, Itpripl2, Rasl11b, Hsd17b12,
Slc10a1, Myo7a, Pagr1a, Tkfc, Dvl3, mt-Cytb, Gata6, Myl12a, Cryz, Tmem64, Gucy1b1, Nppb, Hagh, Dynlt3, Selp, Senp6, Tinagl1, H2-Eb1, Atp6v0e, Sh3yl1, Mov10l1, Ldah, Ifi204, Traf3ip3, Lfng,
Acad8, Ppm1g, Ppp1ca, Gen1, Dag1, Wdr3, Mms19, Galnt3, Brd10, Usp33, Pofut1, Gm20683, Amot, Cybb, Igtp, Dse, Gorasp1, Ptpn3, Mgat4a, Ralgapb, Zfp451, Fgd6, Mob3b, Kif2c, Jag1,
Ccdc18, Zfp445, Zfp617, Mical2, Casz1, Gon7, Rapgef4, Fam110c, Ptges2, Mtif3, Prrc2a, Ift20, Cnpy2, Mettl28, Troap, Polr1a, Lrrc42, Zfp110, Paics, Ccnf, Thg1l, Cbx5, Fads1, Ppp2cb, Cep120,
Ly6a, Ppig, Ergic1, Tmem86b, Il2rg, Qrich1, Slc35b4, Tmco1, Yif1a, Serpina11, Napa, Pik3r1, Gfra1, Mpv17, Xpo5, Slc11a1, Sall1, Golgb1, Smim12, Hcfc2, Igfbp4, Dnajc30, Srpra, Mrps23, Mex3d,
Rbm15b, Deaf1, Kng2, Aggf1, Fkbp1a, Atp1a2, Zfc3h1, Ankrd44, Pdk2, Atp6v1a, Abr, Apoc2l, Gpat2, Pds5b, Rab11fip4, Bcar1, Apoh, Uck1, Ndufs1, Proz, Nek6, Cct2, 2700049A03Rik, Igsf23, Kif4,
Cuedc1, Atad5, Dpm2, Zfp202, Hmgcs1, Polr2b, Meis2, Hsdl1, Kpna6, Usp53, Atp2c1, Acadsb, Fmc1, Mef2c, Nlrp12, Mtor, Lcp1, Tes, Pxdn, Mbtd1, Hspb1, Dusp8, Man1c1, Mtres1, Faap20,
Rras2, Pnrc1, Plcb3, Mcm5, Rbpms2, Sf3b3, Top1, Enox2, Zc3h7a, Mex3a, Lgmn, Rap1b, Slc48a1, Rpp25l, Naca, Zfp326, Gpbp1l1, Rnpepl1, Tbcd, Gsk3a, Krt222, Etfa, Pnpla8, Itprid2, Plxnb1,
Mfsd2a, Rictor, Med20, Rhobtb1, Spryd7, Cnot4, Rab8a, Zfp182, Gale, Cbfa2t2, Tor1aip2, Rasa2, Tbl1x, Slc37a2, Dennd6a, Mrpl10, Pcdhga9, Nsun4, Stub1, Chac1, Jph1, Mafg, Casp8ap2, Eif6, Naa30,
Tlk2, Fuz, Kyat1, Dlst, Git2, Armc7, She, Vps72, Fmr1, Ppp1r12b, Slco2a1, Lrtm1, Arhgef5, Cyfip1, Arglu1, Nsd3, Actn4, Dhx36, Med23, Junb, Pbld2, Lpxn, Mrpl20, Arid4b, C1s1,
Adipor2, Hnrnpl, Nptn, Cd80, Mfsd12, Gtf3a, Pigv, Fryl, Tead1, Rabgap1l, Slc25a22, Kif14, Spred2, Pgm2, Prr36, Endog, Kdm5d, Ssh1, Irs1, Sh3bgr, Ythdf3, Klhl23, Dolpp1, Srp68, Rnf139,
Rap2a, Gorasp2, Ammecr1l, Cdc23, Slco3a1, Pcdhga4, Kif22, Zik1, Gpld1, Uqcrq, Map3k13, Elmo2, Nherf1, Dsn1, Entpd5, Eml4, Cep57, Gdap2, Ckap5, Unc50, Pptc7, Slc75a1, Tagln, Slmap, Pias4,
Actn1, Cd48, Zfp91, Shld2, F9, Slf2, Rbak, Trp53inp2, Atraid, Fto, Cth, Tmem19, Pla2g6, Nlrc3, Txnrd3, Lpp, Zfp36l1, Cenpc1, Tbc1d4, Skic3, Il21, Smad5, Sidt2, Nsd2, Pola1,
Gvin2, Nipa1, Gk, Golt1b, Ulbp1, Plin2, Tmem242, Zfp46, Arpc3, Tent5c, Abca5, Smarcd2, Zfp644, Cyp27a1, Hinfp, Obsl1, Sec22b, 1110065P20Rik, Gemin5, Dyrk1a, Mllt6, Fbp1, Ascl2, Trp53i13, Ap3m1,
Upf2, Dcaf8, Ripk1, Vps53, Edn1, Azin1, Ints7, Atp8b4, Abca1, Ascc3, Nedd8, Adh5, Las1l, Klhdc7a, Tcf12, Selenoi, Lman2, Trappc13, Hsd3b2, Gtf2a1, Ormdl3, Rtp4, Zfp831, Txndc15, Pphln1,
Ccn1, Wdr48, Ric1, Zfp36l2, Eeig1, Cdc34, Arnt, Rnf128, Dynll1, Rnf5, Mcee, Asb15, Myo9b, Fen1, Ptbp1, Stk10, Ei24, Zfp414, Hmgn1, BC034090, G3bp2, Ttpal, Fam114a1, Mtrr, Trpm7,
Phf6, Ncoa3, Btbd8, Mrpl38, Chd4, Trap1, Prrc2c, Rinl, Ccrl2, Etfb, Fam20b, Bub1, Cd300c2, Gcn1, Tmed2, Eral1, Slc20a2, Brd1, Nav2, Kbtbd12, Plod3, Ccz1, Tut4, Asb10, Slc35b2,
Pikfyve, Nfxl1, Ap2a1, Zfp426, Ifngr1, Ilk, Osbpl11, Fbxo40, Cdipt, Aste1, Tbrg4, Ctnnb1, Igsf9, Cables2, Kat6b, Ssbp3, Kntc1, 2900026A02Rik, Tmem223, Mospd3, Col18a1, Bclaf1, Cyld, Rab39a, Slc1a5,
Fam169b, Csnk2a1, Csf1r, Lig1, Spata2l, Idh3a, Podnl1, Rad17, Eif2s3y, Ndor1, Caprin2, Adrb1, Aga, Lef1, Slc10a7, Rad50, Tedc2, Pdgfra, Mmp19, Tmpo, Fbrsl1, Ivns1abp, Mylk, Osgin1, Seh1l,
Mmgt1, Fbxw2, Top2b, Ncbp1, Flnb, Rcc1, Cpne3, Mlf2, Nt5c3, Nr2c1, Dsg2, Jpt1, Ext1, Dusp16, Adam15, Zbtb17, Tmem123, Tmbim4, Canx, Pomt2, Creb3l2, Lpar6, Krtcap2, Rnf121, Slc30a9,
Slc37a4, Fam8a1, St8sia1, Rnf19b, Tube1, Lonrf3, E130308A19Rik, Arhgap9, Kdm5a, Stam, Hnrnpc, Ndufv3, Afg3l2, Pdzrn3, Clpx, Nsun2, Bud13, Tfip11, Gpc1, F2r, Klc1, Cxcl16, Ppp1r9a, Eci1, Agmat,
Fbxo28, Zfp719, Acvr2a, Eif3e, Psen2, Mrps30, Fanci, Cdk13, Cdip1, Rad21, Lin7c, Atg12, Ext2, Jak3, Fbxl3, Pag1, Stk4, Speg, Fgfr1op2, Dhrs3, Smim10l1, Slc38a4, Spidr, Trim26, Hdac2,
Nsd1, Ubl4a, A1cf, Erbb2, Faf1, Cep295, Mcm3ap, Ndufb5, Tifa, Fh1, Sec23a, Vezt, Rabggtb, Zup1, Pkp2, Siah2, Rasal2, Phrf1, Vps26b, Ift46, Mier1, Dnajb14, Stk38, Crip1, Dclre1b,
AI597479, Ppp1r3g, Sh3tc1, Polr2d, Fabp1, Mtfmt, Rab12, Il13, Hic2, Nup160, Cecr2, Gba2, Tmem135, Dnajc18, Slc9a8, Ccdc14, Washc3, Runx3, Hadh, Enpep, Ppip5k2, Tbk1, Zap70, Tnik, Clcn6,
Nectin2, Eif2b2, Frmd8, Zmynd11, Slc26a6, Marchf8, Nbas, Natd1, Mlxip, Plcxd2, Acly, Cd2bp2, Smad7, Alox5ap, Cd84, Orc4, Pigc, Eif4b, Selenop, Cbarp, Myom1, Tcf7l2, Cystm1, Epb41l4b, Txnip,
Lysmd4, Lta, Ide, Polq, Adamtsl4, Sp1, Zfp524, Ifi213, H2-T23, Cxxc1, Lrrc3b, Ctbs, Hspg2, Ywhab, Ddx6, Bud31, St8sia6, Cpn1, Nme4, Ccdc88a, Tfrc, Cstf2, Rock1, Abi2, Purb,
Cd53, Ece1, Sun2, Adcy7, Slc38a9, Usp31, Lonrf1, Usb1, Eno3, Tom1l2, Ets1, Septin2, Tnks, Med12, Rxrb, Stx12, Lrrc47, 4833439L19Rik, Stil, Nras, Ttc19, Zfp763, Spred1, Fkbp9, Grpel2,
Lims2, Plekha5, Ubr4, Arhgap15, Ptk2b, Dr1, Klhl11, Brd4, BC035044, Plxna1, Tfap4, Apobec3, Nav1, Rbm4, Rabep1, Mtif2, Fndc4, Ppfibp1, Il2ra, Pitpnb, Rars2, Pcmtd2, Tsg101, Phyhd1, Disp2,
Pank3, Pcdhga12, Lax1, Hp1bp3, Ndrg3, Abcg2, Micos10, Kantr, Dctn5, Txn2, Zswim8, Cdc6, Ccdc117, Atn1, Phldb1, Actr10, Dnajc5, 2510002D24Rik, Fbxo32, Lrp10, Dnaja4, Prkdc, Cdkn1b, Angptl6, Ccdc47,
Rrad, Ceacam1, Mdfic, Galt, Stk25, Foxm1, Rbbp7, Themis, Plpp5, Pros1, Cpm, Pnpla7, Cers2, Zc3h4, Cyp7a1, Xrn1, Otub1, Ccl2, Hnrnpk, Abi3, Sin3b, Atp10a, Emc10, Ogfr, Slc25a13,
Ptpra, Abat, Rab11a, Slc25a17, Xirp1, Schip1, Ern1, Fhip2a, Lmf2, Itih4, Mid1ip1, Micu3, Ttc13, Golm2, Tmprss2, Tpx2, Degs1, Stk11ip, Mapk8ip3, Rhbdd1, Gpr85, Dbf4, Camk2n1, Cln3, Fxr1,
Ywhag, Adcy5, Ccdc90b, Megf8, Ddb1, Msn, Armcx4, Nab1, Cd5, Pigk, Dhtkd1, Bnip3, Fbxo22, Fnbp4, Cep192, Mfge8, Lratd2, Abcb9, Wwp2, Akirin1, Mtss1, Slc25a12, Eapp, Bzw1, Ndufb3,
C1qtnf9, Ndufa11, Stard5, Slc35f6, Hus1, Cradd, Lrif1, Ecm2, Cd180, Acnat1, Nedd9, Ice1, Tpp2, Patl1, Haspin, Hmcn1, Stk39, Pkig, Pdha1, Mydgf, Gpd1, Polk, Zfp384, Uba3, Cpap,
Mvd, Pgap1, Prune1, Bcar3, Nucb1, Zbtb7a, Riok3, Sacs, Coq8b, Ezr, Arpc1a, Orm1, Fchsd1, Tmem170, Mrap, Ccdc32, Sec62, Sptbn1, Crls1, Bcl7b, Clptm1l, Xbp1, Fbxl18, Agtrap, Hint3,
Tuba4a, Dock4, App, Peds1, Ginm1, Svil, Tmem101, Lrp5, Ppp1r15b, Scyl2, Rarres2, Ankmy2, Rangap1, Gmeb2, Eif3f, Alyref, Pofut4, Slc30a1, Coq5, Rbm27, Ubr5, Pcdhga3, Rab3gap2, Tmx3, Ube2l6,
A630001G21Rik, Hsbp1, Poli, Trim32, Sipa1l2, Rmdn2, Urah, Pcdhga10, Retsat, Eml1, Rasa3, Sec16a, Spag9, Tcap, Zfhx4, Arid4a, Mcl1, Tmed7, Nfkb1, Klf11, Rnps1, Ugt1a5, Zfp362, Plekha8, Elk3,
Ctsc, Upf1, Arhgef39, Nfkb2, Dll4, Helz, Pcf11, Eps15, Slc2a3, Foxp1, Epha4, Sdhaf2, Prdx4, Lats1, Psmb5, Glmn, Nol10, Farp1, Pknox1, Hhex, Clta, Pfkfb1, Sla, Eif4a2, Sema4g,
Arhgef10l, Slc38a7, Capn3, Pabpn1, Hcfc1r1, 4833420G17Rik, Crybg3, Got1, Bmf, Xxylt1, Nop2, Zfp157, Gab2, Coq9, Gadd45gip1, Nup85, Gpc4, Prkg1, Pdlim5, Zmat3, Ifih1, Pitpnc1, Asf1b, Acvr1b, Samd8,
Dpys, Xpnpep3, Lsm2, Nipbl, Mrps35, Kifap3, Ap5b1, Midn, Pign, Ngly1, Atxn10, Npepps, Sema4f, Rapgef2, Angptl2, Atp11b, Card11, Ddx60, Sbno1, Cwf19l1, Vim, Psmd13, Tmem185b, Rchy1, Taf4,
Nudcd2, Minpp1, Dtymk, Rnft2, Tecpr1, Samhd1, Tbccd1, Ptbp2, Arl5b, Orai3, Ca1, Crhr2, Magohb, Dipk2a, Garem1, Itk, Ap1g2, Zc3h8, Dcp2, Tbcel, Micu1, Usp21, Rdh5, Ctsz, Arhgap22,
Utp18, Bard1, Serpinb6a, Far1, Cdca7l, Akt3, Ddias, Usp36, Gne, Dhx15, Gm44502, Fbxl17, Ecpas, Sec14l1, Camta1, Ldha, Bambi, Slc30a7, Syde1, Cltc, Cul1, Map1lc3b, Rap1a, Cog3, Cdc40,
Zfp931, Mgll, Ranbp2, Gm49380, Zfp865, Paf1, Slc39a9, Nphp3, Gnai2, Slc12a9, Treml2, Fancb, Tars1, Chst14, Nlrp1b, Eif2ak1, Pcdh1, Socs1, Zfx, Xylb, Filip1l, Cog6, Itga4, Apbb1ip, Pmaip1,
Nop14, Cdc5l, Slc3a2, Gm21969, St3gal2, Rere, Rai2, Bag3, Epc1, Ttc39a, Trp53bp2, Pfkm, Khdc4, Plagl1, Prkce, Utrn, Zcchc9, Nfam1, Mrtfb, Pnpla2, Trmt10c, Dyrk1b, Adgrl4, Map4k4, Zfp942,
Slc44a2, Gm20547, Myo1f, Emd, Thsd7a, Dhx8, Pigo, Ctps1, Nfia, Ankrd12, Slc35d1, Zfp512, Cd164, Spcs2, Farsb, Gpr137b, Anxa2, Zfp740, Epb41, Zfhx3, Gamt, Stip1, Ccdc50, Sptbn2, Gpr155,
Vps29, Dpy19l4, Sfpq, Zfp143, Nfic, Kti12, Ctsa, Mcoln1, Strn3, Icam1, Man2b1, Efcab14, Orai1, Nudt12, Mgst2, Dvl1, Abtb1, Slc40a1, Fam168a, Ghr, Gpat4, Abcg8, Usp3, Arpc5l, Slamf7,
Tbpl1, Gsr, Bin1, Arhgap1, Pecr, Srsf11, Pdss2, Pcbd2, Supt16, Cog7, Mier3, Lpcat3, Etfbl, Serp1, Acot10, Zdhhc5, Bag4, Tpp1, Ube2q2, Pecam1, Adipor1, Ankrd17, Oit3, Cct4, Hcst,
Ahi1, Mr1, Rnf207, Glrx2, Gpatch11, Ccdc82, Dnajb5, Wdr75, Fkbp3, Pcbd1, Camk2g, Raet1e, Naa35, Rsu1, Ppp1r12a, Arid1a, Gcat, Iqsec2, Rps15a, Crebl2, Tnpo1, Herc3, Cip2a, Tmem68, Ppm1a,
Actr6, Gm42715, Coro6, Spast, Neurl4, Lcorl, Ube2b, Rpa2, Plod1, Clec4a1, Hspa9, Mapk3, Ikzf4, Bptf, Aaas, Tnfsf9, Acer2, Glg1, Trim37, Srsf7, Serpinf2, Nkiras1, 1600014C10Rik, Ogn, Med18,
Ndufa8, Txndc5, Smurf2, Ap2s1, Madd, Zfp810, Hscb, Pttg1ip, Kansl1l, Yipf5, Abhd2, Hyal1, Stt3b, Pgrmc1, Ndrg4, Pcsk4, Eif2ak3, Scfd2, Ccdc6, Coasy, Ddx21, Btf3, Senp2, Psmf1, Spcs3,
Tcea3, Lmbrd1, Atf2, Jak2, Trappc9, Fam81a, Fbxo38, Bop1, Cyria, Ppp4r3a, Il4ra, Scn4a, Piwil2, Csnk1d, Lrig3, Ankfy1, Nfs1, Tma7, Sarnp, Prmt5, Ccdc25, Cdkn1a, Zfp407, Stxbp4, Gramd1a,
Glis2, Mup11, Il2, Aamdc, Rnf149, Phaf1, Tent2, Ddost, Zfp746, Zfp830, Ubqln4, Gm2a, Larp1, Nfkbib, Eloc, Cmah, Slc35a3, Gpsm2, Lman1, Idh2, Ndufv2, Insr, Psmb4, Perp, Abracl,
Smarcad1, Cdc42se1, Aldh16a1, Map3k2, Dffa, Flcn, Cpsf1, Eif1ax, Vtn, Fam199x, Hexb, Egln1, Sec16b, Rab19, Nes, Uqcrfs1, Emp2, Ncoa1, Myadm, Mideas, Actr1a, Aldh2, Cops3, Slfn2, Mxd4,
Srebf2, Glce, Stk38l, Kctd10, Tpmt, 5730455P16Rik, Zmynd8, Tspan14, H2az2, R3hdm4, Tsc22d1, Rb1cc1, Ugt2b1, Shpk, Mdh1, Pigs, Dsp, Zbtb7b, Gpihbp1, Flad1, Acox2, Rab8b, Esd, Rin3, Dpp3,
Cad, Gmps, Tmem8b, Ndufb2, Numa1, Kif3c, Pja1, Abhd3, 2310022B05Rik, Zfp120, Dalrd3, Stat3, Nbr1, Eps8, Klf13, Cmya5, Msrb3, Slc35g1, Fam120b, Atf5, Flt1, Vcpkmt, Serpina3k, Pced1b, Igf1,
Cd5l, St6galnac4, Yipf7, Flii, Rbms1, Habp4, Dnajb1, Pcdhgb4, Por, Elk4, Rsf1, Chmp1b, Rnf25, Rbp7, Spryd3, Esyt1, Eif1b, Pmepa1, Pla2g15, F11r, Ddx27, Stk35, Wee1, Tecpr2, Serf2,
Etv3, Rac2, Lbhd1, Pet100, Eef1a2, Ddx17, Hnrnpr, Grb10, Txn1, Ston2, Slc6a9, Pcyt2, Tox, Emilin2, Pex7, Synpo, Zfp507, Rtn4rl1, Btla, Ccnb2, Psmc5, Spint2, Ankrd28, Rad1, C3,
Lsmem2, 1700066M21Rik, Col27a1, Fam20c, Os9, Akap1, Tmem11, Rif1, Ndufaf5, Ugt2b35, Tuft1, Pip4k2b, Plekhm3, Pxmp4, Slc35a4, Plagl2, Stag2, Tmem243, Slc7a7, Tm6sf1, Ddx54, Magt1, Cacybp, Tbl3, BC005624,
Arl15, Zfp512b, Hnrnpa0, Ubr7, Csl, Cnnm4, Mpdz, Dpysl3, Epb41l2, Dnmbp, Cdc27, Tbkbp1, Bahcc1, Tek, Sgo1, Bcorl1, Lrrc57, Scd1, Zyg11a, Ckap4, Ulk1, Trappc2l, Sema4b, Ercc1, Pcdhga11,
Kif3a, Rnaseh2b, Itch, Fgfr1, Vps13a, Fam135a, Slc43a3, Pdcd1, Fcsk, Iqsec1, Pdzd8, Mtbp, Cytip, Nkx2-5, Cd226, Katnbl1

Targets supported by HITS-CLIP, qCLASH (235):
Igf1r, Tmem120a, Ftl1, Mrpl28, Zbtb41, Dhx35, Rab35, Smarcc1, Qser1, Trappc1, Tm9sf2, Ehhadh, Atg16l1, Kdm6a, Kmt2b, Mtch2, Tmco6, Rack1, Alg9, Aven, Dusp2, Fchsd2, Ero1a, Rpl4, Naa16,
Pigm, Nufip2, Srsf6, Ptpn23, Pkn2, Cbx4, Cog1, Dock8, Hcfc1, Btg2, Sowahc, Rpl5, Mtdh, Uhmk1, Fus, Cfl1, Tram1, Sf3a3, Wbp11, Atr, Khsrp, Atxn3, Hip1, Ripor2, Prpf8,
Iqgap1, Gosr2, Ercc2, Cand2, Paip1, Arid5b, Chd1, Med31, Ago1, Eef1b2, Dhx38, Snx4, Laptm5, Atp5po, Mfsd11, Reck, Arl8a, Zkscan7, Yrdc, Aspm, Xpot, Sppl2a, Cic, Rps6kb1, Abca2,
mt-Nd1, Ago2, Gatm, Fcho2, Cdc25a, Vps25, Cdk8, Pmpca, Macf1, Msi2, Bdp1, Brwd1, Exo1, Lrrc59, Agfg1, Hbp1, Flna, Thoc2, Cct3, Atxn2l, Crk, Cnppd1, Wasl, Znfx1, Tnrc6a,
Fam117b, Ubr3, Tsen34, Ncapd2, Srcap, Mtf2, Trim23, Ppp3cc, Hipk2, E2f3, Tet3, Uqcrc1, Gars1, Zfp207, Irs2, Pds5a, Mta1, Qars1, Ubr2, Atp2a2, Lrch4, Skida1, Dync1li2, Asxl1, Setdb1,
Rad51c, Brwd3, Dcaf12, Slc16a10, Atrx, Nfatc3, Rasa1, Nvl, Kdm2a, Rpl22, Efhd2, Atf6b, Ube4b, Tcf4, Btg1, Ttc9c, Usp10, Gigyf1, Rrn3, Med14, Ulk3, Mrps2, Slc16a6, Prkcb, Cyb5b,
Nucks1, Clint1, Ccdc71l, Pnkd, Actmap, Atm, Neo1, Sting1, Man2a1, Arrdc3, Ccna2, Strn, Hif1an, Gm20716, Lrwd1, Zfp706, Afdn, Egr1, Pnpla6, Cacul1, Rps6kb2, Anp32e, Fstl1, Zfp263, Heatr5b,
Rnf167, Foxo3, Ywhae, Irf2bp2, Fam120a, Fastkd1, Prc1, Zfyve26, Bysl, Nelfa, Rfx7, Ltn1, Srrm2, Tcp1, Chd3, Hectd1, Bmp2k, Gsk3b, Asxl2, Cd69, Vps13c, Tonsl, Parvg, Mier2, Nkapd1,
Tusc2, Atosa, Eif4g2, Zfp36, Dcbld2, Prmt2ip, Mknk2, Nars1, Ramp2, Kcmf1, Chic1, Cbr4, Lmbr1l, Smg5, Fnip1, Max, Kars1, Erlin2, Usp48, Srp72, Aars1, Pim1, Ylpm1, Fbxo45, Zc3hav1l,
Kmt2d, Mrpl22, Ctso, Bmpr2, Atp2a3, Fubp1, Suz12, Mybl1, Foxk1, Rev3l

Targets supported by qCLASH (41):
- Srsf9 (serine and arginine-rich splicing factor 9)
- Ncbp3 (nuclear cap binding subunit 3)
- Rin1 (Ras and Rab interactor 1)
- Samm50 (SAMM50 sorting and assembly machinery component)
- Rps6 (ribosomal protein S6)
- Phgdh (3-phosphoglycerate dehydrogenase)
- Gemin4 (gem nuclear organelle associated protein 4)
- Grap (GRB2-related adaptor protein)
- Depdc1a (DEP domain containing 1a)
- Gm20605 (predicted gene 20605)
- Psg23 (pregnancy-specific beta-1-glycoprotein 23)
- Thoc3 (THO complex 3)
- Tbc1d10b (TBC1 domain family, member 10b)
- Zswim5 (zinc finger SWIM-type containing 5)
- Ewsr1 (Ewing sarcoma breakpoint region 1)
- Slc23a4 (solute carrier family 23 member 4)
- Il9r (interleukin 9 receptor)
- Gng5 (G protein subunit gamma 5)
- Med19 (mediator complex subunit 19)
- Zfp575 (zinc finger protein 575)
- Plp2rt (proteolipid protein 2, retrotransposed)
- Lrp8 (low density lipoprotein receptor-related protein 8, apolipoprotein e receptor)
- Brd9 (bromodomain containing 9)
- Wdr62 (WD repeat domain 62)
- Tuba1b (tubulin, alpha 1B)
- Polr1b (polymerase (RNA) I polypeptide B)
- H2-Q6 (histocompatibility 2, Q region locus 6)
- Urb1 (URB1 ribosome biogenesis 1 homolog (S. cerevisiae))
- Paqr3 (progestin and adipoQ receptor family member III)
- Tomm22 (translocase of outer mitochondrial membrane 22)
- Qtgal (queuosine-tRNA galactosyltransferase)
- H2-T27 (histocompatibility 2, T region locus 27)
- Satb2 (special AT-rich sequence binding protein 2)
- Rhobtb3 (Rho-related BTB domain containing 3)
- Slc24a3 (solute carrier family 24 (sodium/potassium/calcium exchanger), member 3)
- Kpna2rt (karyopherin subunit alpha 2, retrotransposed)
- Rpl18a (ribosomal protein L18A)
- Dnajc4 (DnaJ heat shock protein family (Hsp40) member C4)
- Slco5a1 (solute carrier organic anion transporter family, member 5A1)
- Pigp (phosphatidylinositol glycan anchor biosynthesis, class P)
- Grid1 (glutamate receptor, ionotropic, delta 1)
